Organism: Danio rerio
Source: Alliance of Genome Resources curated wild-type expression
Aspect: zebrafish anatomy

Genes expressed here (27):
- anos1a (anosmin 1a): (Adult, RNA in situ) PMID:22472058
- anos1b (anosmin 1b): (Adult, RNA in situ) PMID:22472058
- cyp11a1.1 (cytochrome P450 family 11 subfamily A member 1, tandem duplicate 1): (Adult, RNA in situ) PMID:29486070
- cyp11a1.2 (cytochrome P450 family 11 subfamily A member 1, tandem duplicate 2): (Adult, RNA in situ) PMID:29486070
- cyp11c1 (cytochrome P450, family 11, subfamily C, polypeptide 1): (Adult, RNA in situ) PMID:29486070
- cyp17a1 (cytochrome P450 family 17 subfamily A member 1): (Adult, RNA in situ) PMID:29486070
- cyp17a2 (cytochrome P450, family 17, subfamily A, polypeptide 2): (Adult, RNA in situ) PMID:29486070
- cyp21a2 (cytochrome P450 family 21 subfamily A member 2): (Adult, RNA in situ) PMID:29486070
- dlx1a (distal-less homeobox 1a): (Adult, RNA in situ) PMID:32497078
- dlx2a (distal-less homeobox 2a): (Adult, RNA in situ) PMID:32497078
- dlx5a (distal-less homeobox 5a): (Adult, RNA in situ) PMID:32497078
- dlx6a (distal-less homeobox 6a): (Adult, RNA in situ) PMID:32497078
- fdx1 (ferredoxin 1): (Adult, RNA in situ) PMID:29486070
- fdx1b (ferredoxin 1b): (Adult, RNA in situ) PMID:29486070
- gad1b (glutamate decarboxylase 1b): (Adult, RNA in situ) PMID:19673006
- gad2 (glutamate decarboxylase 2): (Adult, RNA in situ) PMID:32497078
- hrh3 (histamine receptor H3): (Adult, RNA in situ) PMID:32743878
- hsd3b1 (hydroxy-delta-5-steroid dehydrogenase, 3 beta- and steroid delta-isomerase 1): (Adult, RNA in situ) PMID:29486070
- hsd3b2 (hydroxy-delta-5-steroid dehydrogenase, 3 beta- and steroid delta-isomerase 2): (Adult, RNA in situ) PMID:29486070
- id1 (inhibitor of DNA binding 1, HLH protein): (Adult, RNA in situ) PMID:26107416
- id2a (inhibitor of DNA binding 2a): (Adult, RNA in situ) PMID:26107416
- id4 (inhibitor of DNA binding 4): (Adult, RNA in situ) PMID:26107416
- kiss1ra (KISS1 receptor a): (Adult, immunohistochemistry) PMID:31471710
- pcdh19 (protocadherin 19): (Adult, RNA in situ) PMID:25612302
- pgr (progesterone receptor): (Adult, immunohistochemistry) PMID:22140581
- tac1 (tachykinin precursor 1): (Adult, RNA in situ) PMID:22430310
- zbtb18 (zinc finger and BTB domain containing 18): (Adult, RNA in situ) PMID:26107416

Structure: postcommissural nucleus of ventral telencephalon
Periventricular nucleus which is contiguous with the supracommissural nucleus of the ventral telencephalon. From Neuroanatomy of the Zebrafish Brain.
Identifier: ZFA:0000819
Synonyms: area ventralis telencephali, nucleus postcommissuralis; postcommissural nucleus of V
Parent terms: is a periventricular nucleus of ventral telencephalon
